triacylglycerol lipase activity
Arabidopsis thaliana, Gene Ontology annotations

Catalysis of the reaction: a triacylglycerol + H2O = a diacylglycerol + a fatty acid + H+.

Identifier: GO:0004806
Synonyms: TAG activity; triglyceride lipase activity
Parent terms: is a lipase activity; is a carboxylic ester hydrolase activity
Aspect: molecular function
Evidence codes: IDA direct assay; IEA electronic annotation; IGI genetic interaction

Genes annotated directly (9):
- AT3G14360 (alpha/beta-Hydrolases superfamily protein): enables, IDA PMID:29178188; IEA
- PLA-I{gamma}1 (alpha/beta-Hydrolases superfamily protein): enables, IDA PMID:19527719
- AT2G30550 (alpha/beta-Hydrolases superfamily protein): enables, IDA PMID:19527719; IEA
- AT1G51440 (alpha/beta-Hydrolases superfamily protein): enables, IDA PMID:19527719
- SDP1 (Patatin-like phospholipase family protein): enables, IDA PMID:16473965; IGI with SDP1 PMID:28572457; IEA
- AT2G31690 (alpha/beta-Hydrolases superfamily protein): enables, IDA PMID:17259290
- PLA-I{beta]2 (alpha/beta-Hydrolases superfamily protein): enables, IDA PMID:19527719
- SDP1-LIKE (sugar-dependent 1-like protein): enables, IDA PMID:19136267; IEA
- LIP1: enables, IDA PMID:16226259; IEA

Genes annotated directly: enables, IEA (5):
MPL1, AT1G56630, AT5G67050, TLL1, AT5G42930
